# LINC01990

Organism: Homo sapiens
Source: Enrichr library lncHUB lncRNA Co-Expression
Set type: genes whose expression correlates most with the named gene across public RNA-seq samples
Resource: https://amp.pharm.mssm.edu/lnchub/

Genes (100):
- ACYP2 (acylphosphatase 2)
- AKTIP (AKT interacting protein)
- AMIGO1 (adhesion molecule with Ig like domain 1)
- APH1B (aph-1B gamma-secretase subunit)
- ARB2A (ARB2 cotranscriptional regulator A)
- BBS1 (Bardet-Biedl syndrome 1)
- BBX (BBX high mobility group box domain containing)
- BCAP29 (B cell receptor associated protein 29)
- BEX2 (brain expressed X-linked 2)
- BEX4 (brain expressed X-linked 4)
- BMERB1 (bMERB domain containing 1)
- C3orf18 (chromosome 3 open reading frame 18)
- CALCOCO1 (calcium binding and coiled-coil domain 1)
- CBX7 (chromobox 7)
- CDKL3 (cyclin dependent kinase like 3)
- CFAP36 (cilia and flagella associated protein 36)
- CGRRF1 (cell growth regulator with ring finger domain 1)
- COA5 (cytochrome c oxidase assembly factor 5)
- CRBN (cereblon)
- CYRIA (CYFIP related Rac1 interactor A)
- DIXDC1 (DIX domain containing 1)
- DNAJC18 (DnaJ heat shock protein family (Hsp40) member C18)
- DOCK3 (dedicator of cytokinesis 3)
- EID1 (EP300 interacting inhibitor of differentiation 1)
- EID2B (EP300 interacting inhibitor of differentiation 2B)
- EPM2AIP1 (EPM2A interacting protein 1)
- FAM229B (family with sequence similarity 229 member B)
- FBXL17 (F-box and leucine rich repeat protein 17)
- GABARAPL2 (GABA type A receptor associated protein like 2)
- GINM1 (glycosylated integral membrane protein 1)
- GNPDA2 (glucosamine-6-phosphate deaminase 2)
- GOLM2 (golgi membrane protein 2)
- GPRASP1 (G protein-coupled receptor associated sorting protein 1)
- GPRASP2 (G protein-coupled receptor associated sorting protein 2)
- GPRASP3 (G protein-coupled receptor associated sorting protein family member 3)
- HDHD2 (haloacid dehalogenase like hydrolase domain containing 2)
- ICA1L (islet cell autoantigen 1 like)
- IGIP (IgA inducing protein)
- INAFM2 (InaF motif containing 2)
- KCNAB1 (potassium voltage-gated channel subfamily A regulatory beta subunit 1)
- KCTD2 (potassium channel tetramerization domain containing 2)
- KLHDC1 (kelch domain containing 1)
- LYRM9 (LYR motif containing 9)
- MAGI2 (membrane associated guanylate kinase, WW and PDZ domain containing 2)
- MAP6 (microtubule associated protein 6)
- MICU3 (mitochondrial calcium uptake 3)
- MOAP1 (modulator of apoptosis 1)
- MXRA7 (matrix remodeling associated 7)
- NAP1L2 (nucleosome assembly protein 1 like 2)
- NBEA (neurobeachin)
- NDFIP1 (Nedd4 family interacting protein 1)
- PBXIP1 (PBX homeobox interacting protein 1)
- PDE8B (phosphodiesterase 8B)
- PHF1 (PHD finger protein 1)
- PJA2 (praja ring finger ubiquitin ligase 2)
- POLR2M (RNA polymerase II subunit M)
- PPP2CB (protein phosphatase 2 catalytic subunit beta)
- PPP5D1P (PPP5 tetratricopeptide repeat domain containing 1, pseudogene)
- PRDM5 (PR/SET domain 5)
- REEP5 (receptor accessory protein 5)
- RGS6 (regulator of G protein signaling 6)
- RIC3 (RIC3 acetylcholine receptor chaperone)
- RNF11 (ring finger protein 11)
- RNF146 (ring finger protein 146)
- RNF180 (ring finger protein 180)
- RRAGB (Ras related GTP binding B)
- RTL5 (retrotransposon Gag like 5)
- SARAF (store-operated calcium entry associated regulatory factor)
- SERINC1 (serine incorporator 1)
- SERINC4 (serine incorporator 4)
- SKP1 (S-phase kinase associated protein 1)
- SLC45A1 (solute carrier family 45 member 1)
- SNRPN (small nuclear ribonucleoprotein polypeptide N)
- SNTA1 (syntrophin alpha 1)
- SNURF (SNRPN upstream open reading frame)
- SPRYD3 (SPRY domain containing 3)
- STX12 (syntaxin 12)
- TCEAL3 (transcription elongation factor A like 3)
- TEF (TEF transcription factor, PAR bZIP family member)
- TMEM245 (transmembrane protein 245)
- TOM1L2 (target of myb1 like 2 membrane trafficking protein)
- TOR1AIP1 (torsin 1A interacting protein 1)
- TRIM23 (tripartite motif containing 23)
- TRPC1 (transient receptor potential cation channel subfamily C member 1)
- TSPYL1 (TSPY like 1)
- TSPYL4 (TSPY like 4)
- TXNDC15 (thioredoxin domain containing 15)
- VAMP2 (vesicle associated membrane protein 2)
- ZBTB4 (zinc finger and BTB domain containing 4)
- ZCWPW2 (zinc finger CW-type and PWWP domain containing 2)
- ZDHHC15 (zDHHC palmitoyltransferase 15)
- ZER1 (zyg-11 related cell cycle regulator)
- ZFP2 (ZFP2 zinc finger protein)
- ZNF135 (zinc finger protein 135)
- ZNF415 (zinc finger protein 415)
- ZNF471 (zinc finger protein 471)
- ZNF540 (zinc finger protein 540)
- ZNF582 (zinc finger protein 582)
- ZNF583 (zinc finger protein 583)
- ZSCAN18 (zinc finger and SCAN domain containing 18)
